Organism: Xenopus laevis
Source: Alliance of Genome Resources disease annotations
Evidence codes: IEA electronic annotation

Associated genes (2):
- stim1.L (stromal interaction molecule 1 L homeolog): implicated via orthology, IEA based on STIM1 (Hsa)
- stim1.S (stromal interaction molecule 1 S homeolog): implicated via orthology, IEA based on STIM1 (Hsa)

Disease: Stormorken syndrome
A blood platelet disease characterized by thrombocytopathy, thrombocytopenia, mild anemia, asplenia, tubular aggregate myopathy, miosis, headache, and ichthyosis. It has material basis in heterozygous mutation in the STM1 gene on chromosome 11p15. It has an autosomal dominant inheritance pattern.
Identifier: DOID:0060354
Synonyms: thrombocytopathy, asplenia, and miosis
Parent terms: is a autosomal dominant disease; is a ichthyosis; is a blood platelet disease; is a syndrome; is a dyslexia; is a migraine; is a Miosis
